Set: TG(20:3(5Z,8Z,11Z)/20:3n6/24:1(15Z))
Species: Homo sapiens
Database: Harmonizome dataset HMDB Metabolites of Enzymes
Link: http://www.hmdb.ca/metabolites/HMDB51195
Set type: metabolite
Association: protein-metabolite associations by manual literature curation
Measurement: association by literature curation

Genes (34):
APOA1, APOA4, APOA5, APOB, APOC3, APOE, CD36, CEL, CES1, CETP, CPT1A, CPT1B, CPT2, DGAT1, DGAT2, LIPA, LIPC, LIPE, LIPF, LIPG, LPL, MGLL, MOGAT1, MOGAT2, MOGAT3,
MTTP, P4HB, PLB1, PNLIP, PNLIPRP1, PNLIPRP2, PNPLA3, PNPLA4, SLC27A1
